Conversion from APC C:Cdc20 to APC C:Cdh1 in late anaphase
Rattus norvegicus, Reactome, Enrichment Map gene sets

Identifier: 10184719
Note: members projected from human orthologs

Genes (19):
- Anapc1 (anaphase promoting complex subunit 1)
- Anapc10 (anaphase promoting complex subunit 10)
- Anapc15 (anaphase promoting complex subunit 15)
- Anapc16 (anaphase promoting complex subunit 16)
- Anapc2 (anaphase promoting complex subunit 2)
- Anapc4 (anaphase promoting complex subunit 4)
- Anapc5 (anaphase-promoting complex subunit 5)
- Anapc7 (anaphase promoting complex subunit 7)
- Cdc14a (cell division cycle 14A)
- Cdc16 (cell division cycle 16)
- Cdc20 (cell division cycle 20)
- Cdc23 (cell division cycle 23)
- Cdc26 (cell division cycle 26)
- Cdc27 (cell division cycle 27)
- Fzr1 (fizzy and cell division cycle 20 related 1)
- Ube2c (ubiquitin-conjugating enzyme E2C)
- Ube2d1 (ubiquitin-conjugating enzyme E2D 1)
- Ube2e1 (ubiquitin-conjugating enzyme E2E 1)
- Ube2s (ubiquitin-conjugating enzyme E2S)
